Disease: syndromic X-linked intellectual disability Pilorge type
Species: Drosophila melanogaster
Database: Alliance of Genome Resources disease annotations
Description: A syndromic X-linked intellectual disability characterized by global developmental delay with variably impaired intellectual development, speech delay, and behavioral abnormalities including autism spectrum disorder that has material basis in heterozygous or hemizygous mutation in the GLRA2 gene on chromosome Xp22.
Identifier: DOID:0070422
Synonyms: MRXSP; syndromic X-linked intellectual developmental disorder, Pilorge type
Parent terms: is a syndromic X-linked intellectual disability
Evidence codes: IEA electronic annotation

Associated genes (6):
- pHCl-1 (pH-sensitive chloride channel 1): implicated via orthology, IEA based on GLRA2 (Hsa)
- alka (alkaliphile): implicated via orthology, IEA based on GLRA2 (Hsa)
- GluClalpha (Glutamate-gated chloride channel subunit alpha): implicated via orthology, IEA based on GLRA2 (Hsa)
- CG6927 (uncharacterized protein): implicated via orthology, IEA based on GLRA2 (Hsa)
- ort (ora transientless): implicated via orthology, IEA based on GLRA2 (Hsa)
- HisCl1 (Histamine-gated chloride channel subunit 1): implicated via orthology, IEA based on GLRA2 (Hsa)
